Organism: Homo sapiens
Source: Gene Ontology annotations
Aspect: biological process
Evidence codes: IDA direct assay; IEA electronic annotation; IMP mutant phenotype; ISS sequence or structural similarity

Genes annotated directly (8):
- PEX14 (peroxisomal biogenesis factor 14): involved in, IDA PMID:21525035
- CLASP1 (cytoplasmic linker associated protein 1): involved in, IMP PMID:17543864; IMP PMID:24859005; IEA
- BCCIP (BRCA2 and CDKN1A interacting protein): involved in, IMP PMID:28394342; IEA
- GCC2 (GRIP and coiled-coil domain containing 2): involved in, IMP PMID:17543864
- DAG1 (dystroglycan 1): involved in, IMP PMID:18341635
- CAMSAP3 (calmodulin regulated spectrin associated protein family member 3): involved in, IMP PMID:19041755
- PCM1 (pericentriolar material 1): involved in, ISS; IEA
- CLASP2 (cytoplasmic linker associated protein 2): involved in, IMP PMID:17543864; IMP (occurs in focal adhesion) PMID:24859005; IEA

Genes annotated directly: involved in, IEA (4):
- CCDC187 (coiled-coil domain containing 187)
- CEP20 (centrosomal protein 20)
- CEP350 (centrosomal protein 350)
- CEP43 (centrosomal protein 43)

Further genes annotated to more specific terms (12):
- CCDC68 (coiled-coil domain containing 68)
- DCTN1 (dynactin subunit 1)
- CCDC120 (coiled-coil domain containing 120)
- NINL (ninein like)
- BICD1 (BICD cargo adaptor 1)
- BBS4 (Bardet-Biedl syndrome 4)
- KIF3A (kinesin family member 3A)
- CEP19 (centrosomal protein 19)
- HOOK3
- BICD2 (BICD cargo adaptor 2)
- MAP1S
- NIN (ninein)

GO term: microtubule anchoring
Any process in which a microtubule is maintained in a specific location in a cell.
Identifier: GO:0034453
Parent terms: is a microtubule cytoskeleton organization
Child terms with annotated genes: microtubule anchoring at microtubule organizing center (13)
